# Pdzd2

Organism: Mus musculus
Source: miEAA, miRTarBase mature

microRNAs (12):
- mmu-miR-1198-5p
- mmu-miR-129-5p
- mmu-miR-1960
- mmu-miR-1971
- mmu-miR-1981-5p
- mmu-miR-3073a-3p
- mmu-miR-3110-5p
- mmu-miR-324-3p
- mmu-miR-466b-5p
- mmu-miR-466c-5p
- mmu-miR-466o-5p
- mmu-miR-5125
